# CIMDAG SYNDROME

Organism: Rattus norvegicus
Source: Rat Genome Database disease ontology annotations
Evidence codes: ISO sequence orthology

This disease is a multisystemic disorder characterized by severely impaired psychomotor development and hematologic abnormalities apparent from early infancy. Affected individuals show poor overall growth with microcephaly, impaired intellectual development, poor or absent speech, poor eye contact, and motor problems, such as inability to walk, hypotonia, and spasticity. Brain imaging typically shows cerebral and cerebellar atrophy, thin corpus callosum, and delayed myelination.

Genes annotated directly (1):
- Vps4a (vacuolar protein sorting 4 homolog A): ISO from OMIM; ISO from ClinVar PMID:25741868

Identifier: DOID:9002030
Synonyms: CEREBELLAR HYPOPLASIA, CATARACTS, IMPAIRED INTELLECTUAL DEVELOPMENT, CONGENITAL MICROCEPHALY, DYSTONIA, DYSERYTHROPOIETIC ANEMIA, AND GROWTH RETARDATION; CEREBELLAR HYPOPLASIA-INTELLECTUAL DISABILITY-CONGENITAL MICROCEPHALY-DYSTONIA-ANEMIA-GROWTH RETARDATION SYNDROME; CIMDAG; VPS4A-RELATED DISORDER
Parent terms: is a Multiple Abnormalities
